IPO9 (Homo sapiens): relations recorded in curated interaction databases

IPO9 interacts with ACTG1 (BioGRID) [PMID 35831314]; ACTN1 (BioGRID) [PMID 35831314]; ACTR6 (IntAct) [PMID 24463511]; ADORA3 (IntAct/BioGRID) [PMID 26186194, 28514442]; AGO1 (IntAct) [PMID 17932509]; AGO2 (IntAct) [PMID 17932509]; AGRN (BioGRID) [PMID 29872149]; AIMP2 (BioGRID) [PMID 35546148]; AKIRIN2 (IntAct/BioGRID) [PMID 28514442, 33961781, 34711951]; ANP32E (IntAct) [PMID 24463511]; APP (BioGRID) [PMID 21832049]; ARAF (BioGRID) [PMID 29777862]; ARF6 (BioGRID) [PMID 34079125]; ARHGAP4 (IntAct) [PMID 32203420]; ASPM (IntAct) [PMID 28436967]; ASXL1 (BioGRID) [PMID 32683582]; ATG16L1 (BioGRID) [PMID 37689310]; AXL (IntAct/BioGRID) [PMID 35384245]; BAD (IntAct/BioGRID) [PMID 31980649]; BAP1 (BioGRID) [PMID 35446349]; BIRC3 (BioGRID) [PMID 30948266]; BRD8 (IntAct) [PMID 24463511]; BROX (IntAct/BioGRID) [PMID 28514442]; BTNL9 (BioGRID) [PMID 33961781]; C11orf87 (BioGRID) [PMID 33961781].
IPO9 interacts with C9orf78 (BioGRID) [PMID 35241646]; CA9 (BioGRID) [PMID 23181366]; CAND1 (BioGRID) [PMID 26344197]; CANX (BioGRID) [PMID 26344197]; CBX1 (BioGRID) [PMID 35271311]; CCNF (BioGRID) [PMID 36114006]; CDC42 (BioGRID) [PMID 31871319]; CDC5L (IntAct/BioGRID) [PMID 20467437]; CENPJ (IntAct/BioGRID) [PMID 26638075]; CEP19 (IntAct/BioGRID) [PMID 26638075]; CFTR (IntAct/BioGRID) [PMID 17110338, 26618866, 29924966, 36012204]; CHRM3 (IntAct/BioGRID) [PMID 28514442, 33961781]; CHRM4 (IntAct/BioGRID) [PMID 28514442, 33961781]; CLTC (BioGRID) [PMID 35831314]; COMTD1 (IntAct/BioGRID) [PMID 26186194, 28514442, 33961781]; COPB1 (BioGRID) [PMID 26344197]; COX8A (BioGRID) [PMID 34079125]; CPSF6 (BioGRID) [PMID 35831314]; CSAG1 (IntAct) [PMID 32761762]; CSAG2 (IntAct) [PMID 32761762]; CSAG3 (IntAct) [PMID 32761762]; CTBP1 (BioGRID) [PMID 36688959]; CTNNA1 (BioGRID) [PMID 35831314]; CUL3 (BioGRID) [PMID 35563538]; CUL4A (BioGRID) [PMID 32235678].
IPO9 interacts with DCAF17 (BioGRID) [PMID 37689310]; DCAF4 (BioGRID) [PMID 37689310]; DCTN1 (IntAct/BioGRID) [PMID 26638075, 34079125]; DDRGK1 (BioGRID) [PMID 32807901]; DDX3X (BioGRID) [PMID 35831314]; DISC1 (IntAct/BioGRID) [PMID 29961565, 31413325]; DMAP1 (IntAct) [PMID 24463511]; ECT2 (BioGRID) [PMID 22990118]; EFNB1 (BioGRID) [PMID 33961781]; EGFR (BioGRID) [PMID 23956138, 25754235]; EP300 (BioGRID) [PMID 33742100]; EP400 (IntAct) [PMID 24463511]; EPC1 (IntAct) [PMID 24463511]; EPC2 (IntAct) [PMID 24463511]; EPRS1 (BioGRID) [PMID 26344197]; FAF2 (IntAct/BioGRID) [PMID 22119785]; FBL (BioGRID) [PMID 34079125]; FBXO32 (BioGRID) [PMID 33462405]; FBXO7 (BioGRID) [PMID 27503909]; FBXW7 (BioGRID) [PMID 33658012]; FFAR1 (BioGRID) [PMID 33961781]; FGFR3 (IntAct/BioGRID) [PMID 35384245]; FZD10 (IntAct/BioGRID) [PMID 28514442]; GBF1 (BioGRID) [PMID 31519766]; GNPDA1 (BioGRID) [PMID 22863883].
IPO9 interacts with GPR183 (BioGRID) [PMID 33961781]; H2AC11 (BioGRID) [PMID 33961781]; H2AC13 (BioGRID) [PMID 33961781]; H2AC15 (BioGRID) [PMID 33961781]; H2AC16 (BioGRID) [PMID 33961781]; H2AC17 (BioGRID) [PMID 33961781]; H2AC18 (BioGRID) [PMID 33961781]; H2AC19 (BioGRID) [PMID 33961781]; H2AC20 (BioGRID) [PMID 33961781]; H2AC4 (BioGRID) [PMID 33961781]; H2AC8 (BioGRID) [PMID 33961781]; H2AJ (BioGRID) [PMID 33961781]; H2AX (IntAct/BioGRID) [PMID 28514442, 33961781]; H2AZ1 (IntAct/BioGRID) [PMID 24463511, 33961781]; H2BC1 (IntAct/BioGRID) [PMID 26186194, 28514442, 33961781]; H2BC10 (IntAct/BioGRID) [PMID 24463511, 25281560, 33961781, 34079125]; H2BC21 (BioGRID) [PMID 35271311]; H2BC26 (BioGRID) [PMID 33961781]; H2BC4 (IntAct/BioGRID) [PMID 24463511, 25281560, 33961781, 34079125]; H2BC6 (IntAct/BioGRID) [PMID 24463511, 25281560, 33961781, 34079125]; H2BC7 (IntAct/BioGRID) [PMID 24463511, 25281560, 33961781, 34079125]; H2BC8 (IntAct/BioGRID) [PMID 24463511, 25281560, 33961781, 34079125]; H3C1 (IntAct) [PMID 24463511]; H3C10 (IntAct) [PMID 24463511]; H3C11 (IntAct) [PMID 24463511].
IPO9 interacts with H3C12 (IntAct) [PMID 24463511]; H3C2 (IntAct) [PMID 24463511]; H3C3 (IntAct) [PMID 24463511]; H3C4 (IntAct) [PMID 24463511]; H3C6 (IntAct) [PMID 24463511]; H3C7 (IntAct) [PMID 24463511]; H3C8 (IntAct) [PMID 24463511]; H4C1 (IntAct) [PMID 24463511]; H4C11 (IntAct) [PMID 24463511]; H4C12 (IntAct) [PMID 24463511]; H4C13 (IntAct) [PMID 24463511]; H4C14 (IntAct) [PMID 24463511]; H4C15 (IntAct) [PMID 24463511]; H4C16 (IntAct) [PMID 24463511]; H4C2 (IntAct) [PMID 24463511]; H4C3 (IntAct) [PMID 24463511]; H4C4 (IntAct) [PMID 24463511]; H4C5 (IntAct) [PMID 24463511]; H4C6 (IntAct) [PMID 24463511]; H4C8 (IntAct) [PMID 24463511]; H4C9 (IntAct) [PMID 24463511]; HADHA (BioGRID) [PMID 33961781]; HADHB (BioGRID) [PMID 33961781]; HEXB (BioGRID) [PMID 22863883]; HMGB3 (BioGRID) [PMID 22863883].
IPO9 interacts with HSP90B1 (BioGRID) [PMID 26344197]; HSPA5 (BioGRID) [PMID 36042349]; HSPA8 (BioGRID) [PMID 32687490]; HTR2C (IntAct/BioGRID) [PMID 28514442]; HTT (IntAct/BioGRID) [PMID 25959826]; IDH3A (BioGRID) [PMID 26344197]; IKBKG (IntAct) [PMID 14743216]; ING3 (IntAct) [PMID 24463511]; IPO5 (BioGRID) [PMID 26344197]; IPO7 (BioGRID) [PMID 26344197]; IPO8 (BioGRID) [PMID 26344197]; JUN (IntAct) [PMID 25609649]; KAT5 (IntAct) [PMID 24463511]; KLC2 (BioGRID) [PMID 35831314]; KLHDC2 (IntAct/BioGRID) [PMID 28514442, 33961781]; KPNA3 (BioGRID) [PMID 26344197]; KPNA4 (BioGRID) [PMID 26344197]; KPNB1 (BioGRID) [PMID 22939629, 26344197]; KRT8 (BioGRID) [PMID 34079125]; LARP1 (BioGRID) [PMID 35831314]; LINC01554 (BioGRID) [PMID 30809309]; LMBR1L (BioGRID) [PMID 31073040]; LMNA (BioGRID) [PMID 30419336]; LRRK2 (IntAct) [PMID 31046837]; MACROH2A2 (IntAct/BioGRID) [PMID 28514442, 33961781].
IPO9 interacts with MAP7 (BioGRID) [PMID 33961781]; MAPK6 (IntAct/BioGRID) [PMID 26972000]; MAPK7 (IntAct/BioGRID) [PMID 31980649]; MAPT (IntAct) [PMID 35063084]; MCF2L2 (IntAct) [PMID 32203420]; MCTS1 (BioGRID) [PMID 22863883]; MEPCE (BioGRID) [PMID 17643375]; MORF4L1 (IntAct) [PMID 24463511]; MORF4L2 (IntAct) [PMID 24463511]; MRGBP (IntAct) [PMID 24463511]; MTDH (BioGRID) [PMID 22199357]; MTNR1A (IntAct/BioGRID) [PMID 26514267]; MTNR1B (IntAct/BioGRID) [PMID 26514267]; MYC (IntAct/BioGRID) [PMID 17314511, 17353931, 29467282]; NAP1L1 (IntAct/BioGRID) [PMID 22939629, 24463511]; NDN (IntAct) [PMID 32529326]; NOL3 (BioGRID) [PMID 22863883]; NPEPPS (BioGRID) [PMID 35831314]; NPM1 (BioGRID) [PMID 23402259]; NR2C2 (BioGRID) [PMID 30463901]; NR3C1 (BioGRID) [PMID 31182584]; NTRK1 (BioGRID) [PMID 25921289]; OVOL2 (BioGRID) [PMID 35896951]; P2RY6 (IntAct/BioGRID) [PMID 30833792]; PACC1 (IntAct/BioGRID) [PMID 28514442, 33961781].
IPO9 interacts with PARP1 (IntAct) [PMID 24463511]; PCNT (BioGRID) [PMID 34079125]; PDCD6IP (BioGRID) [PMID 22863883]; PIP4K2A (BioGRID) [PMID 35831314]; PLIN3 (BioGRID) [PMID 22863883]; PMS1 (BioGRID) [PMID 17148452]; PNKD (IntAct/BioGRID) [PMID 26186194, 28514442]; POLR3A (BioGRID) [PMID 26344197]; POLR3B (BioGRID) [PMID 26344197]; PPFIA1 (BioGRID) [PMID 35831314]; PPP2R1A (HPRD) [PMID 12670497]; PPP2R5E (BioGRID) [PMID 35831314]; PRKAB1 (IntAct) [PMID 17353931]; PRKCSH (BioGRID) [PMID 26344197]; PRKDC (IntAct) [PMID 24463511]; PRNP (BioGRID) [PMID 36543142]; PSMA1 (BioGRID) [PMID 35831314]; PSMD13 (BioGRID) [PMID 35831314]; PSMD2 (BioGRID) [PMID 26344197]; PTGER3 (IntAct/BioGRID) [PMID 26186194, 28514442, 33961781]; PTPMT1 (IntAct/BioGRID) [PMID 27880917]; PTPRE (BioGRID) [PMID 27432908]; PURA (BioGRID) [PMID 35831314]; RAB1A (BioGRID) [PMID 26344197]; RAB5A (IntAct/BioGRID) [PMID 31980649].
IPO9 interacts with RAF1 (BioGRID) [PMID 36244648]; RAN (IntAct/BioGRID) [PMID 26344197, 28514442, 35271311]; RANBP1 (BioGRID) [PMID 35271311]; RARA (BioGRID) [PMID 23402259]; RBMX (BioGRID) [PMID 35831314]; RCN1 (BioGRID) [PMID 26344197]; RECQL4 (BioGRID) [PMID 29229926]; RHOA (IntAct/BioGRID) [PMID 31871319, 31980649]; RHOG (IntAct/BioGRID) [PMID 31871319, 33513601]; RICTOR (BioGRID) [PMID 35973513]; RIGI (BioGRID) [PMID 32513696]; RNF4 (BioGRID) [PMID 29180619]; RPAP1 (BioGRID) [PMID 17643375]; RPGRIP1 (IntAct/BioGRID) [PMID 26638075]; RPGRIP1L (IntAct/BioGRID) [PMID 26638075]; RPN1 (BioGRID) [PMID 26344197]; RPN2 (BioGRID) [PMID 26344197]; RPS10 (BioGRID) [PMID 35831314]; RPS6KA2 (BioGRID) [PMID 31678930]; RRP1B (IntAct) [PMID 20926688]; RUVBL1 (IntAct) [PMID 24463511]; RUVBL2 (IntAct) [PMID 24463511]; S1PR1 (BioGRID) [PMID 33961781]; S1PR4 (BioGRID) [PMID 33961781]; SEC62 (BioGRID) [PMID 33961781].
IPO9 interacts with SF3A3 (BioGRID) [PMID 35831314]; SFN (BioGRID) [PMID 35831314]; SIGLECL1 (IntAct/BioGRID) [PMID 28514442, 33961781]; SLC15A3 (IntAct/BioGRID) [PMID 30833792]; SLC16A11 (IntAct) [PMID 28666119]; SLC25A1 (BioGRID) [PMID 27684187]; SLK (BioGRID) [PMID 35831314]; SMARCA5 (BioGRID) [PMID 26344197]; SNAI1 (BioGRID) [PMID 29331416]; SNW1 (IntAct/BioGRID) [PMID 20467437]; SORT1 (IntAct/BioGRID) [PMID 26496610]; SPRTN (BioGRID) [PMID 33567341]; SRCAP (IntAct) [PMID 24463511]; SRP14 (BioGRID) [PMID 22863883]; SSR4 (BioGRID) [PMID 26344197]; SSRP1 (IntAct) [PMID 24463511]; ST13 (BioGRID) [PMID 35831314]; STIP1 (BioGRID) [PMID 33239621]; STOM (IntAct/BioGRID) [PMID 27173435]; SUPT16H (IntAct) [PMID 24463511]; SYVN1 (BioGRID) [PMID 32738194]; TIPARP (BioGRID) [PMID 35439318]; TMIGD3 (IntAct/BioGRID) [PMID 26186194, 28514442]; TNFSF13B (IntAct/BioGRID) [PMID 26186194, 28514442, 30833792]; TNPO1 (BioGRID) [PMID 22863883, 26344197].
IPO9 interacts with TNPO3 (BioGRID) [PMID 22863883]; TPST2 (BioGRID) [PMID 33961781]; TRIM33 (BioGRID) [PMID 36261009]; TRIM67 (BioGRID) [PMID 36215168]; TRRAP (IntAct) [PMID 24463511]; TSC22D1 (IntAct) [PMID 17353931]; TUFM (BioGRID) [PMID 22863883]; TWF1 (BioGRID) [PMID 22863883]; UHRF1 (BioGRID) [PMID 35831314]; ULK2 (IntAct) [PMID 20562859]; UNK (BioGRID) [PMID 25737280]; USP37 (BioGRID) [PMID 26299517]; USP49 (IntAct/BioGRID) [PMID 19615732]; USP5 (BioGRID) [PMID 22863883]; VIRMA (BioGRID) [PMID 29507755]; VPS72 (IntAct) [PMID 24463511]; VTI1B (IntAct/BioGRID) [PMID 26186194, 28514442, 33961781]; XPO1 (BioGRID) [PMID 26344197]; XRCC3 (IntAct/BioGRID) [PMID 26496610]; XRCC5 (IntAct) [PMID 24463511]; XRCC6 (IntAct) [PMID 24463511]; YEATS4 (IntAct) [PMID 24463511]; YTHDC1 (BioGRID) [PMID 34048709]; YWHAB (BioGRID) [PMID 35271311]; YWHAE (BioGRID) [PMID 35271311].
IPO9 interacts with YWHAG (IntAct/BioGRID) [PMID 35271311, 36931259]; YWHAH (IntAct/BioGRID) [PMID 36931259]; YWHAQ (IntAct/BioGRID) [PMID 36931259]; YWHAZ (BioGRID) [PMID 35271311]; ZDHHC5 (IntAct) [PMID 31402609]; ZFYVE21 (BioGRID) [PMID 20890123]; ZNF330 (BioGRID) [PMID 34079125]; ZNF746 (BioGRID) [PMID 25315684]; ZNHIT1 (IntAct) [PMID 24463511]; ZRANB1 (BioGRID) [PMID 35944360].